# Adenocarcinoma Of Esophagus

Organism: Homo sapiens
Source: Harmonizome dataset CTD Gene-Disease Associations
Set type: disease
Association: gene-disease associations by manual literature curation
Measurement: association by literature curation

Genes (14):
SPART, BARX1, CDKN2A, TLR4, PIK3CA, CRTC1, ELMO1, SMAD4, PTGS2, TP53, NELL1, FOXP1, DOCK2, ARID1A

Link: http://ctdbase.org/detail.go?type=disease&acc=MESH:C562730
